Organism: Homo sapiens
Source: Harmonizome dataset DisGeNET Gene-Disease Associations
Set type: disease
Association: gene-disease associations curated from genetic association studies
Measurement: genetic association by data aggregation from genome-wide association and other genetic association studies

Genes (750):
BICD2, RAB23, TUBA8, HIC1, PRUNE1, DHCR7, CYB5A, DYRK1A, PCDHA13, COG7, PINK1, RAD21, TRPM1, RAB3GAP2, TYROBP, CRPPA, PTPRF, DCHS1, ACE, KMT2D, PPP2CA, KCNJ2, CYP2U1, PIGG, NSD2,
GRIA4, TRAPPC2, FLNB, LIMK1, TRAPPC14, GPSM2, YWHAE, ARSI, MOCS1, GDF5, PAFAH1B1, RECQL4, POMT2, TP63, POLR2F, TNIK, CCBE1, GRHL3, HACE1, NYX, LIN7A, CC2D1A, FANCI, CDC6, PROX1,
SCARF2, ZMPSTE24, MBTPS2, PKD1L1, STAG2, SLC6A8, EBP, MAPK8IP3, SARS1, MAPRE2, PIGL, ARID1A, SLC25A22, RFC2, NSD1, GRIN2A, POC1A, GTF2H5, STAMBP, ZC3H14, NBN, KIF5C, WDR45, RPL5, AIMP2,
SLC1A2, VAMP7, UBR1, RAC1, EDA, NEK1, PAH, RNF13, PANK1, NSUN2, CCDC47, KDM5B, TUSC3, PTCH1, BRPF1, SKI, FANCE, FA2H, SLC6A3, FLT4, ERMARD, CCDC8, KYNU, SBDS, SAMD9L,
ENPP1, PCNT, NDST1, PDGFRB, PEX1, EED, TBL2, KMT2A, GNE, GLUL, LRP6, EDARADD, GNAO1, SERPINF2, HSD17B4, FMN2, SMC1A, SMC3, SLC24A1, ALDH1A3, ITPR1, GRM6, CENPF, OBSL1, ASNS,
RAD51C, CYP11B1, MFSD2A, CACNA2D4, RAB3GAP1, POMC, FLCN, SHOX, HAND1, SIK1, TFAP2A, CHUK, METTL23, BHLHA9, PRKN, HAAO, OSGEP, ATP6V1A, IRF6, HNRNPU, ZFYVE26, CTNNA2, CDT1, GLI3, PRRX1,
PTF1A, GPT2, SSR4, CDK13, SMARCB1, ERCC8, NDP, TMTC3, B3GALNT2, SLC45A1, TNF, ARID2, BMPR1B, CHMP1A, SOX10, RSPO2, PIGO, DARS1, BMP4, PCLO, KIF14, ERF, KDM6B, AMPD2, QARS1,
GJC2, AP4M1, DLX2, PARS2, NOP10, GATA1, RMND1, RAB18, PPP1CB, AP4E1, TGFA, SCN3A, ARSB, GLRX5, VWA3B, ROR2, LMX1B, CHD7, ZSWIM6, OSTM1, GRK1, SLC35A2, PIK3CA, IHH, DMRT3,
TBX1, KIF1A, LMNA, LONP1, IL6, DDX3X, ALX3, REPS1, CLCN4, RPS19, RPS14, FGD1, ALDH6A1, GORAB, MYRF, DPF2, FOXP1, GATA5, SPAST, LNPK, PLG, RBM10, FANCA, SAG, EFNB1,
SETD5, MTOR, CEP120, SRPX2, CDC45, PUF60, HNMT, TMEM258, ARHGAP29, POLR1A, SUMO1, FBN1, TRAF7, TMEM47, CCDC88A, RBFOX2, PIGQ, RPS6KA3, GFM1, SIX6, FBXO31, DCPS, COL11A1, ADAR, MED12,
NONO, TBX3, SERPINE1, MBOAT7, CUL7, CRADD, FGFR1, WNT3, GMNN, MPLKIP, SF3B4, PCDHA9, CHRNG, FLNA, SMARCC2, ARNT2, LMAN2L, WDR81, SLC16A2, C2CD3, POMT1, TERT, TECR, IFT52, SLC12A6,
FOXF1, RNASEH2C, SERPINC1, LRIT3, TUBB, ELN, MAP2K1, BLM, POMGNT1, PIGP, RGS6, LTBP2, ZNHIT3, HERC2, FXN, HDAC6, WRAP53, ACER3, SFXN1, AIFM1, SAMHD1, COG2, GMPPB, TMEM106B, ALX4,
GTF2I, SACS, MKKS, POLR1C, EPO, WARS2, PAPSS2, SLC25A1, APOE, ZEB1, TUBB2B, AUTS2, KIDINS220, GABRB1, KCNQ2, BMS1, ATR, NXN, DDHD2, SOX11, DNAH7, PRL, PAX9, EVC2, ATN1,
GJA1, CHST11, KCNT2, AKT3, COASY, ADAMTS10, FOXG1, CCDC22, NDUFA2, ATOH7, ZNF148, PAX3, PITX2, PALB2, TSEN2, SNX10, CLIP2, TOE1, VPS13B, TBCK, EDNRA, VPS51, PIGC, RHOBTB2, EDC3,
MAFB, VPS53, SMOC1, GRM7, FOXE3, TBX5, ATP13A2, SOX2, WIPI2, GPC4, SOX4, CEP290, PRKRA, HTRA2, ITSN1, KIF2A, WNT10A, FOXC1, ERCC3, NEFL, NHLRC2, ACO2, MAP2K2, ORC6, ATP6V1B2,
POLR1D, JAM3, POR, GRIN1, TBCE, SNAI1, DKC1, TBR1, SEC23A, NEXMIF, PMM2, GHRHR, RERE, CCDC174, RNASEH2B, EFTUD2, S100B, CARS2, NEUROD2, IFIH1, EVC, DLX4, KCNT1, SMAD4, OPHN1,
MED25, POU1F1, UBE3B, HOXA13, MOCS2, AP4S1, MAN1B1, AHDC1, RHO, POLG2, FOXL1, SMG9, RARS1, KIF5B, DARS2, FANCC, LAMB2, ARHGAP31, TUBA1A, POLR3B, ASXL1, L1CAM, NFIX, NOG, CAMTA1,
EDN1, ACACA, PYCR2, SLC25A24, MAGED2, OFD1, NSDHL, COL2A1, ADNP, PIK3R2, ORC1, SON, SMARCA4, TRIP12, TAF1, EMC1, CSF2, IBA57, ASXL3, RNF113A, SRD5A3, C12orf57, ACTL6B, CRBN, FKTN,
PSAP, TBX20, PRKAR1A, GDF3, WNT10B, NR2F2, WT1, RNF135, FKRP, MECP2, SGSH, WWOX, GBA2, DOCK7, KRAS, DYM, KATNB1, IFNG, PLA2G6, EP300, IL11RA, TUBB3, HESX1, ORC4, CREBBP,
CDH1, AHCY, COL25A1, EDAR, PNKP, IGF1R, ANTXR1, EARS2, MAP3K1, KCNA1, PRF1, CDH11, ZBTB18, INO80D, PCGF2, PGAP1, RUNX2, SMARCE1, BGN, PRSS12, KIF15, EIF4A3, COPB2, TBX15, GRIK2,
PIK3R1, MSX1, UBA5, BRAF, TRIM8, DGKE, RAI1, HDAC8, NOTCH2, TWIST2, RPS6KC1, SMN2, TAF2, ST3GAL3, FANCD2, ARL14EP, ARFGEF2, ESCO2, RSRC1, TUBB2A, DNMT3A, SRY, CHN1, DVL3, SPTAN1,
KIFBP, TMCO1, FGF10, SEMA3E, EPRS1, PIGA, NR0B1, CDC42, SCN2A, GCH1, DAG1, ACAN, RALGAPB, MTRFR, GATA6, LINS1, KANSL1, ZBTB20, FAT4, APC, NHP2, EIF2S3, SETBP1, SEPSECS, VARS2,
WNT7A, VPS11, AIMP1, LMNB2, CLIP1, EXOSC8, MEGF8, MTHFR, CSF3, FLI1, MMP2, SAP130, LRP4, TWIST1, NELFA, FGFR3, GPR179, FERRY3, TCOF1, WASHC4, MEF2C, NFIA, NR5A1, PIGN, FRRS1L,
RASA1, TBC1D20, DTNA, PLAA, GDF6, ENOPH1, EHMT1, KIF7, AP5Z1, TRIP11, WASHC5, GNB3, FBXO7, GRIA3, RB1, ASPM, TBC1D23, GTF2E2, ALX1, ZFPM2, TRRAP, KLC4, PPP2R1A, CDKL5, WDR26,
STXBP1, CTNNB1, CTC1, GATAD2B, IER3IP1, OTX2, PTEN, POMK, HHAT, CNTNAP1, LBR, MCTP2, B3GLCT, ERCC6, UBE2T, SNIP1, WDR62, CLCN1, IFT122, LARGE1, ZFR, RTEL1, DHODH, ROGDI, TRAPPC9,
PSAT1, AAR2, NADK2, PDHA1, STIM1, CACNA1F, AXIN2, ARX, KCNH1, BCOR, LYRM7, CRELD1, CASK, KAT6B, NT5C2, CHSY1, F5, NDE1, WDR73, FGFR2, ATAD3A, FRMPD4, CLP1, UBB, MACF1,
TBCD, PDE4D, BAZ1B, SMCHD1, TRAPPC6B, UBE3A, EZR, PANK2, WDR45B, CBL, MED23, PAX6, PEPD, PDE6D, FOXC2, BMP2, NOTCH1, TICRR, RTTN, SPG21, MRPS22, DLG1, SLC6A9, COG4, COL4A2,
GFER, SERPINF1, DIAPH1, NIPBL, PORCN, ATP6AP2, AKT1, COL4A1, MOGS, USP9X, POGZ, VARS1, FBXL4, EIF2AK3, UBTF, LETM1, CPAMD8, IKBKG, ARID1B, TGFB1, NARS2, GTF2IRD1, RPL11, ERCC2, NKX2-5,
ASRGL1, RNASEH2A, ANKRD11, PHGDH, TECPR2, POLR3A, ZDHHC9, TREX1, USB1, KDM5C, LPA, EZH2, GLI2, BRAT1, TINF2, IFT43, PARN, SIN3A, SOX9, INPP5E, KLHL7, NECTIN1, AP4B1, TARS2, ZRANB3,
CSPP1, MDH2, TCF4, DDRGK1, SLC1A4, KDM1A, ZEB2, UNC80, SPG11, PRPS1, UPF3B, GNAT1, SYNJ1, MGP, CYP17A1, PDE6B, MYH6, SNAP29, SMAD6, SLC20A1, SALL4, GATA4, CABP4, NKX6-2, TP53

Gene list: Hypoplasia
Link: https://www.disgenet.org/browser/0/1/0/C0948740
